# resistance to chemicals: decreased (4-nitroquinoline N-oxide)

Organism: Candida albicans SC5314
Source: Candida Genome Database phenotype annotations

Genes whose perturbation gives this phenotype (12):
- REV1: null, homozygous diploid, classical genetics PMID:40671667
- ERG2 (C-8 sterol isomerase): unspecified, unknown ploidy, classical genetics PMID:15105135
- DDR48 (DNA damage-responsive protein 48): null, homozygous diploid, classical genetics PMID:22523369
- SHP1 (protein phosphatase regulator): null, homozygous diploid, classical genetics PMID:22542681
- HAT2 (Hat2p): null, homozygous diploid, classical genetics PMID:23075292
- NAG4 (Nag4p): null, homozygous diploid, classical genetics PMID:12589826
- HAT1 (histone acetyltransferase catalytic subunit): null, homozygous diploid, classical genetics PMID:23075292
- ERG11 (sterol 14-demethylase): unspecified, unknown ploidy, classical genetics PMID:15105135
- GLC7 (type 1 serine/threonine-protein phosphatase catalytic subunit): null, heterozygous diploid, classical genetics PMID:22542681
- MDR1 (Mdr1p): null, homozygous diploid, classical genetics PMID:10844673; null, homozygous diploid, classical genetics PMID:11709317; null, homozygous diploid, classical genetics PMID:7726508; 2 more
- NAG3 (Nag3p): null, homozygous diploid, classical genetics PMID:12589826
- IPT1 (inositolphosphotransferase): null, homozygous diploid, classical genetics PMID:16048959; null, homozygous diploid, classical genetics PMID:16246085

Parent terms: is a resistance to chemicals: decreased
